Gene list: MP_ABNORMAL_DENTAL_PULP_CAVITY_MORPHOLOGY
Species: Mus musculus
Database: MSigDB 2026.2.Mm, Mammalian Phenotype Ontology
Description: any structural anomaly of the central space (cavity) of a tooth that is bounded by dentin and contains the dental pulp; the portion of the cavity within the crown of the tooth is the pulp chamber; the portion within the root is the pulp canal or root canal
Exact source: MP:0002819

Members (17):
- Alpl (alkaline phosphatase, liver/bone/kidney)
- Ascl5 (achaete-scute family bHLH transcription factor 5)
- Bcl11b (B cell leukemia/lymphoma 11B)
- Col1a1 (collagen, type I, alpha 1)
- Cpne7 (copine VII)
- Ctsl (cathepsin L)
- Dmp1 (dentin matrix protein 1)
- Dspp (dentin sialophosphoprotein)
- Eda (ectodysplasin-A)
- Fam20c (FAM20C, golgi associated secretory pathway kinase)
- Il1r1 (interleukin 1 receptor, type I)
- Irx1 (Iroquois homeobox 1)
- Map3k11 (mitogen-activated protein kinase kinase kinase 11)
- Notum (notum palmitoleoyl-protein carboxylesterase)
- Ssu2 (ssu-2 homolog)
- Tnn (tenascin N)
- Wnt10a (WNT family member 10A)
